Organism: Rattus norvegicus
Source: Rat Genome Database disease ontology annotations
Evidence codes: ISO sequence orthology

Genes annotated directly (12):
- Arid1b (AT-rich interaction domain 1B): ISO from ClinVar PMID:25741868
- Ctsk (cathepsin K): ISO from ClinVar PMID:24767306
- Ep300 (EP300 lysine acetyltransferase): ISO from ClinVar
- Gatad2b (GATA zinc finger domain containing 2B): ISO from ClinVar
- Gjb6 (gap junction protein, beta 6): ISO from ClinVar PMID:18717672
- Gnas (GNAS complex locus): ISO from ClinVar PMID:11784876
- Map3k7 (mitogen activated protein kinase kinase kinase 7): ISO from ClinVar PMID:25741868
- Ntrk1 (neurotrophic receptor tyrosine kinase 1): ISO from ClinVar PMID:10861667
- Psat1 (phosphoserine aminotransferase 1): ISO from ClinVar PMID:25741868
- Srebf2 (sterol regulatory element binding transcription factor 2): ISO from ClinVar
- Tinf2 (TERF1 interacting nuclear factor 2): ISO from ClinVar PMID:18252230
- Tp63 (tumor protein p63): ISO from ClinVar PMID:17224651

Disease: nonsyndromic congenital nail disorder 9
A nonsyndromic congenital nail disorder that is characterized by normal nails at birth with dystrophic changes developing within the first decade of life, resulting in onycholysis of fingernails and anonychia of toenails.
Identifier: DOID:0080087
Synonyms: ANONYCHIA-ONYCHOLYSIS, ISOLATED; NAIL DYSPLASIA; NDNC9; ONYCHODYSTROPHY
Parent terms: is a autosomal recessive disease; is a nonsyndromic congenital nail disorder; is a Onycholysis
